# FIGLA (folliculogenesis specific bHLH transcription factor)

Organism: Homo sapiens
Source: ChEA3 tissue library, lymphatic
Content: genes co-expressed with the factor in samples of this tissue

Co-expressed genes (300):
IGKV3OR22-2, CGB5, IGF1, EPYC, RGS22, ERLIN2, CTD-2269E23.2, DIRC1, FGF14, SULT1E1, IGHV3-71, ABI3BP, OR7E39P, RP11-753G20.2, COL6A3, DKK2, BNC2, OFD1P4Y, HIGD1AP6, IGHJ1, KATNBL1P5, AC023283.1, SORBS2, EEA1, POSTN,
PRDX3P4, NTAN1P3, NCOR1P2, SFRP2, VGLL3, COL14A1, FAT3, COL10A1, OR51C1, CHCHD4P4, RP3-399J4.2, FNDC1, RP13-444K19.1, SGIP1, RP11-403B2.10, MRPL50P2, GLCE, SULF1, LOX, PRAMEF13, HMGN2P6, UPK1A, HHIP, KHSRPP1, SFRP4,
RPS26P6, MFRP, PRRX1, MTND5P16, BCAR1P2, RP11-98L5.4, RP11-212D19.4, TRAJ19, FREM1, SH3D19, ADAM9, ADAM3B, HMGB3P12, MRPL50P4, RHOQP2, ANKRD26P1, RP11-358D17.1, HSD3B1, CTD-2135J3.4, COX6A1P2, HMCN1, MTND1P16, ATP6V1G3, RP11-334A14.2, RP11-466H18.1,
ST6GAL2, DAB2, PSMD12P1, RPL36AP41, FTH1P15, RET, WNK4, BMP4, E2F6P2, CTC-327F10.1, SNCB, HSPE1P3, SNRPEP4, GKN2, AC002486.2, COLEC10, NHSL2, RPL37P6, TSPAN18, RP11-477G18.2, RPS24P13, CKS1BP3, COL12A1, RPL6P27, AC009065.1,
KPLCE, LAMP3, RP11-348A7.1, VCAN, AQP7P3, CLDN11, HSP90AB2P, HMGA1P1, PRDM6, RP11-101E5.7, ABBA01000934.1, RPS26P11, FAP, RP11-170L3.2, RPL13AP5, AC092013.1, RPS3AP42, FBN1, ADGRL4, RPL36AP55, MXRA5, GS1-184P14.2, DDR2, TULP3, ALDH7A1P2,
RP11-314A15.3, NAP1L1P1, RP11-5P18.3, OTOF, YBX1P5, TERF1P4, GAPDHP45, RP11-507K13.4, DDAH1, HOXA4, AC005740.3, RP11-304C16.2, SERTM1, MFAP2, RUNX1T1, CH507-236L23.5, FLRT2, RSL24D1P4, CALD1, TBX18, RHOQP3, MANSC1, NLGN4Y, IGHV3-64, RP11-889L3.4,
ZFHX4, FTHL18P, UBE2U, HOXB8, RP11-510P12.1, HMGB1P4, PRRG1, MAP1B, LAMP5, RP1-317E23.6, ANP32AP1, SLC2A7, RPL36AP39, RPL36AP15, QKI, MTND4P7, RP11-1012A1.7, FTH1P27, RWDD4P2, CLIP3, PLXDC2, GRIA2, RP11-752P2.2, ITSN1, THBS2,
CDK5P1, AC108059.1, RP11-3J10.7, IGF2BP2, RPSAP73, SYNPO2, CLEC1A, TIMM17BP1, RP11-383G10.1, ASAP2, CCNYL1, PLBD2, OR51E1, PDE5A, FNDC3B, CALU, FABP5P7, SCG2, DRD1, SPOCK1, MAP7D3, RP4-576H24.4, SEMA3C, UBTFL5, EDN1,
LLPHP1, SIRPA, TMEM88, NIFKP2, HMGN1P18, IGKV2D-29, CLDN24, DRD5, AC113404.1, TJP1, CAV2, C8orf48, MCFD2, AC108463.2, AC128677.3, ALDH1L2, OVCH2, TXNP5, EIF2AP4, TRAM1, GPR4, CDH11, CCDC102B, SETP12, LPP,
ANKRD2, LRRC71, RSPO2, SETP15, RHOJ, LAPTM4BP1, ERG, ADAMTS16, ANXA5, PALMD, SLC25A15P1, AL050303.11, RP5-961K14.1, BCAR1P1, FAM133CP, RP11-124D9.1, RP11-760D2.7, FAM25C, ASAP1, LTBP2, CD99, RPL7P4, CD34, SMARCE1P5, COL3A1,
TPM4, ARHGAP42P3, RPL36AP43, FSTL1, GFY, FDX1P1, RP11-415D17.1, SCHIP1, FRMD4A, FBXL7, AC104843.3, PCDHGB7, WWC2, TSPY5P, LL0XNC01-221F2.2, RP11-402G3.6, SMURF2, EPB41L2, RGPD6, NGF, HERC2P7, RP11-290L1.6, AC073135.4, IGHV1OR15-2, MRPS36P5,
ITGA6, EHD2, ADAMTS12, GARIN2, OPN1MW2, MATN3, RP11-174O3.1, PDLIM5, PEA15, AWAT2, AL135791.1, MTUS1, PTX3, C1GALT1P2, IGFBP5, RP11-216L13.17, CTB-162E12.1, GXYLT1P6, CCL2, VKORC1L1, SUMO1P4, DIO2, COX20P1, SLC6A4, RP11-252C24.2
